Gene list: HS852T
Species: Homo sapiens
Database: Harmonizome dataset CCLE Cell Line Gene CNV Profiles
Set type: cell line
Association: gene-cell line associations by copy number variation of gene across cell lines
Measurement: copy number variation by microarray

High copy number (448):
MACC1-AS1, FGFR3, SERPINH1, TPBGL, KLHL35, NDUFS4, PTTG2, MIER2, RGS12, MIR3146, THAP12, SCARNA22, FZD4, ARL15, PARP8, WIPI2, ME3, NFE2L3, ARAP2, DTHD1, CCDC81, KLHL5, TLR1, CTBP1, TLR6,
JAZF1, GZMM, CBX3, RFC1, HNRNPA2B1, OR2AT4, EBF1, KLHL7, PGCKA1, GRK4, SNORD15A, OR7E2P, EVX1, NOP14, KLF3, TLR10, FST, UBE2K, PRSS23, LOC100130872, SLBP, SHC2, MIR943, NELFA, PGM2L1,
PLPP2, MACC1, TMEM129, ETV1, MIR4801, UVRAG, MOGAT2, TACC3, NWD2, PCDH7, SNX10, P4HA3, LETM1, NICOL1, MOCS2, EMSY, PELO, HTT, FAM53A, MAEA, GPER1, MIR581, DGAT2, HTT-AS, MSANTD1,
POLR1F, LOC283214, FAM114A1, TMEM156, ARRB1, SYTL2, LOC257396, ISL1, KLB, NOP14-AS1, ASPNAT, WDR19, ADD1, CDC34, KLF3-AS1, NSD2, SLCO2B1, TMEM196, MAP6, GPR146, TBC1D1, HOTTIP, SLC75A1, POLN, CTBP1-DT,
CHLSN, C2CD4C, LOC100506368, GDPD5, MIR4300, CRIPAK, MIR574, TMEM135, SNORD15B, ITGA1, ITGA2, SH3BP2, HOXA13, ADAM19, RPS3, UVSSA, MIR326, CCDC90B, PCF11, ANKRD42, SNORA70E, DDIAS, RAB30-DT, PRCP, INTS1,
MICALL2, FAM181B, MAFK, TMEM184A, ABCB5, TAX1BP1, HIBADH, CHRDL2, HOXA11, HOXA11-AS, KIAA0087, HOXA9, HOXA1, HOXA2, HOXA3, HOXA4, HOXA7, HOXA5, HOXA6, LINC02860, MIR196B, HOXA10-AS, HOXA10-HOXA9, HOXA10, HOXA-AS3,
HOTAIRM1, SKAP2, LOC441204, MIR148A, OR5T2, BMPER, BBS9, ELMO1, MPLKIP, POU6F2-AS1, LOC646999, YAE1, RALA, LINC00265, CDK13, MIR548AL, MRGPRD, SPON2, TPCN2, GPR141, SFRP4, EPDR1, NME8, TENM4, TMEM106B,
PGM2, ARL4A, SCIN, RAB30, WNT11, PPP2R2B, GPR151, TCERG1, DGKB, THSD7A, CEP72, TPGS1, CIMAP1D, MADCAM1, COL28A1, FGF4, MRGPRF, MYEOV, PHOX2B, LOC401177, PRPS1L1, SNX13, NXPH1, TTC9C, DLG2,
LIMCH1, BASP1-AS1, RAMP3, BASP1, FGF3, UCHL1, LINC01446, PPP6R3, RPL23P8, SP4, CDCA7L, SP8, ZNF622, RETREG1, LOC646719, SLC1A3, NUP155, CPLANE1, NIPBL, GDNF, TTC23L, RAD1, DNAJC21, BRIX1, AGXT2,
DAB2, C9, FYB1, RICTOR, RIMOC1, FBXO4, MROH2B, TTC33, PTGER4, LOC100506548, SNORD72, RPL37, PRKAA1, CARD6, CDH18, RNY5, SEPTIN7P2, ADCY1, DCAF4L1, WDR70, SLC30A9, TMEM33, MYO10, MARCHF11, ZFAND2A,
UNCX, VWDE, NACAD, FASTKD4, TARS1, LOC340113, SLC45A2, RXFP3, AMACR, C1QTNF3, ADAMTS12, FBXL7, OTULINL, MIR4637, OTULIN, LOC100130744, ANKH, HPVC1, RAPGEF5, PRDM9, CHRNA9, RHOH, NSUN7, MIR4802, LOC340107,
RBM47, APBB2, N4BP2, CDH9, PLCXD3, OXCT1, TPPP, OSMR, MIER3, SETD9, RAI14, IL7R, SPEF2, NADK2, CAPSL, MIR580, SKP2, LMBRD2, UGT3A2, UGT3A1, LSP1P3, EGFLAM-AS4, PRLR, EGFLAM, LTO1,
FGF19, LOC648987, LOC153684, HMGCS1, CCL28, LOC100132356, NIM1K, SELENOP, ANXA2R, ZBTB35, PURPL, MIR3650, C7, PHF14, SUB1, NPR3, LRRC14B, DNAH5, CCDC127, PLEKHG4B, CCM2, FKBP9P1, MYO7A, GDPD4, CAPN5,
OMP, B3GNT6, VSTM2A-OT1, VSTM2A, C1QTNF3-AMACR, DNAH11, C6, GHR, CCDC152, PMCHL1, RELL1, RANBP3L, CCND1, TMEM267, PAIP1, C5orf34, NNT, NARS2, ZFR, MTMR12, CDH6, C5orf22, MIR4279, DROSHA, SDHA,
PDCD6, SLC9A3-OT1, AHRR, MIR4456, EXOC3-AS1, EXOC3, SLC9A3, HDAC9, USP35, GAB2, TRIP13, MAP3K1, DIPK1C, ACER3, TSKU, CDH12, BRD9, GPBP1, LIFR, MIR4635, NKD2, LOC100506688, SLC6A19, RSF1, INTS4,
AAMDC, AQP11, THRSP, NDUFC2, ALG8, NDUFC2-KCTD14, CLNS1A, KCTD14, KCTD21, CNDP1, ZNF407-AS1, CNDP2, ZNF407, MIR670, GUSBP1, SUGCT, POU6F2, PAK1, GNAI1, SEC61G, SEMA3C, PHF2, SPMAP2, LRRC32, SLC6A18,
GUCY2EP, PDZD2, CDH10, TRIM64, TERT, GOLPH3, ICA1, VOPP1, LANCL2, PCAT18, KCTD1, LOC100506178, IL6, TOMM7, SNORD93, TMEM60, PHTF2, HYCC1, GLCCI1, ITGB8, LINC00907, TRIO, EGFR-AS1, EGFR, LINC01194,
MAGI2-AS2, GAL, KLHL7-DT, GYPA, ZDHHC11, TESMIN, CEP44, FBXO8, SGCZ, STEAP1B, CPT1A, MRPL21, LACTB, RPS27L, RAB8B, TPM1, MRPS30, SLC12A7, IGHMBP2, FGF10, STK31, OR4F5, HCN1

Low copy number (820):
PAX3 MIR4724 FBXW10B ATP10B RAB11FIP4 EVI2A EVI2B TRIM16 OMG PIK3CB CEP70 PPFIA2 CCN1 LOC339166 SNX30 NF1 RER1 FAIM KCNIP4 FARSB DDAH1 USP18 EPHA4 KRT16P2 SEMA3D
ZNF705D LOC392196 KCNE4 MOGAT1 CCDC140 ZNF717 OR4S2 OR4C6 OR4P4 SPATA41 WSCD2 ACSL3 SGPP2 DEFB130A LOC100133267 USP17L7 USP17L2 FAM66D NFX1 BAG1 SPINK4 CHMP5 AQP7 SMU1 DNAJA1
PRORP PLGRKT MRPL44 SERPINE2 SUGT1P1 ANKRD18B SCG2 ELL2 MTG1 MIR5702 LOC646736 H3P6 LOC100268168 RPL26L1 AQP3 DUSP1 TMEM63A B4GALT1 GSN PRSS3 CERS3 MIR5703 MFF CCL20 TM4SF20
SLC19A3 ANXA2P2 PTENP1 WDFY1 AP1S3 DCAF12 NOL6 IRS1 RAB14 STOM ATP6V0E1 COL4A3 SLC19A4P GPR55 LOC151484 APTX MIR3649 FBXL14 OTUD7A SPATA31F2P UBAP1 DNAJB5 VCP ATOSB PIGO
STOML2 FANCG PHF24 SPATA31G1 SPATA31F1 CCL21 CNTFR-AS1 CCL27 CCL19 IL11RA FBXW11 GPRC5B SPMIP6 MYORG NUDT2 SNORD121A LOC151475 CAB39 NEURL1B ERGIC1 LINC00942 RPP25L AGFG1 DAW1 SIGMAR1
CUL3 COPS7B NPPC MIR1471 PDE6D B3GNT7 LINC00471 PSMD1 HTR2B PTMA SNORD20 C2orf72 SNORD82 SNORA75 TEX44 SPATA3-AS1 SPATA3 TRPC3 UNC13B GALT KIF24 DNAI1 ENHO FAM219A RB1CC1
MAP3K13 CASC15 FAM124B MIR4439 MARCHF1 EFCAB9 UBTD2 SH3PXD2B NYAP2 ARMC9 MIR4777 NUCLEOLIN UMAD1 RHBDD1 LIPH UBE2R2 TMEM215 ITM2C PXDNL SLC16A14 GNAT2 MIR197 MYBPHL PSMA5 PSRC1
TAF13 TMEM167B SARS1 CELSR2 SYPL2 SCARNA2 GNAI3 CYB561D1 ATXN7L2 GPR61 AMPD2 ECEL1 ALPP DCTN3 ARID3C SPHKAP TAF1L SPP2 MSL3B HJURP NEU2 ARL4C RSBN1L ELAPOR1 CFAP276
SORT1 AMIGO1 EIF4E2 MIR5001 CHRNG CHRND TIGD1 ALPI ECEL1P2 NMUR1 HMGN3-AS1 HMGN3 IRAK1BP1 EPS8L3 GSTM3 LOC100286922 GSTM5 IQCK CNTFR LCA5 ELOVL4 UBAP2 SNORC SCARNA6 SCARNA5
SAG SNORD21 RPL5 SNORA66 TPBG IBTK RIPPLY2 CYB5R4 FBXO36 SP140 EFHD1 UGT1A1 SMIM20 SLIT2-IT1 LOC100129917 SP100 COL4A4 DOCK10 CSF1 PHIP TBX18 TENT5A RNF212 TMED11P MIR218-1
DNAJB3P USP40 KCNJ13 GIGYF2 ATG16L1 DIPK1A SIM1 CFDP1 SVEP1 PRSS35 GSTM4 MRAP2 ATP5ME MYL5 SLC49A3 MIR4275 POU3F2 RWDD2A PGM3 PCGF3 SOD3 MIR573 SLC34A2 ANAPC4 SEPSECS
PACRGL TRIP12 RBPJ COPS8 EVI5 TTK DGKD NGEF ACKR3 SNAP91 CEP162 PRDM13 CCNC SP110 NDUFAF4 FBXL4 WNT5B SEL1L3 PI4K2B SEPSECS-DT ZCCHC4 TOPORS TZMP1 MIR632 C17orf75
NDUFB6 NT5E ARGFXP2 RHOT1 DOP1A MIR2113 MIR5091 LINC01096 LINC01097 NKX3-2 MCHR2-AS1 COQ3 MCHR2 PNISR C1QTNF7 GBX2 MIR4643 CPEB2 DHX15 TSTD3P PDE6B BCLAF1 MTFR2 PSMD11 CDK5R1
MMS22L NMBR ME1 MANEA CLCC1 TBC1D19 ZNF207 MIR4465 SNHG5 SNORD50A SNORD50B CCKAR STIM2 LINC01621 SYNCRIP UBE3D LAP3 MED28 OPN3 CLRN2 LINC01085 BOD1L1 MIR3668 INPP5D PIGG
DRC11 ASB18 PEX3 ADAT2 CC2D2A ZBED11 CD38 FUCA2 UGT1A7 UGT1A5 UGT1A10 UGT1A9 UGT1A3 UGT1A4 UGT1A8 UGT1A6 HYMAI SCN3B SF3B5 CPEB2-DT SNX14 FGFBP1 FGFBP2 TAPT1-AS1 TAPT1
USP45 UFL1 FHL5 MYO1D LGI2 PRSS56 NHSL1-AS1 GJA10 CASP8AP2 CITED2 CCDC28A RIGI VTA1 PNRC1 SRSF12 PM20D2 DIS3L2 GABRR1 LOC100132735 LYRM2 MDN1 RAB17 PRLH FGFRL1 IDUA
SLC26A1 ALPG ACO1 LINC01277 DCAF16 BCAR1 QDPR SLC35D3 LINC00290 IL22RA2 OLIG3 COMMD10 FAXC FBXL5 BST1 LOC285740 GAK DPRXP4 LTV1 ADAP2 USP17L26 USP17L19 USP17L30 USP17L5 USP17L21
USP17L24 USP17L29 USP17L25 USP17L27 USP17L17 USP17L9P USP17L18 USP17L28 USP17L13 USP17L12 USP17L11 USP17L10 USP17L22 USP17L6P USP17L15 USP17L20 LOC645434 MIR548I2 GPR63 HS3ST1 MIR572 REPS1 ABRACL MIR4464 LOC100507462
LINC01107 RHBDL3 RRAGD FLJ36777 GRPEL1 CFAP184 LOC100129931 TADA2B UBE2J1 BLOC1S4 LOC93622 MRFAP1L1 S100P MRFAP1 KIAA0232 MIR4454 ADGRG6 SH3GL1P1 SUZ12 LRRC37B RBM44 LOC100130476 COL6A3 RARS2 SLC35A1
SH3BGRL2 AKIRIN2 LINC01590 SPACA1 BCKDHB NCAPG PBOV1 NHEG1 HEY2 HDDC2 LOC643623 C6orf58 KIAA0408 MTCL3 RNF146 DRD5 MIR3138 RNF135 ZC2HC1B STX11 HTR1E JAKMIP1 CGA GJB7 LOC650293
HMX1 RNGTT WFS1 RSPO3 MIR378D1 PPARGC1A PERP CCDC149 MIR3145 HEBP2 PDE7B ECT2L AHI1-DT FUT9 HECA ASB1 STX7 MAN2B2 CLVS2 FABP7 SMPDL3A LOC153910 IFT54 HTRA3 HES6
LOC643387 TRMT44 PER2 SCLY ESPNL LOC151174 LOC100505912 TNFAIP3 MAP3K7 MIR4798 FLJ43879 TAAR3P TAAR5 SNORD101 SNORA33 RPS12 SLC18B1 SNORD100 RNF217-AS1 LINC00326 CNR1 LOC100133461 TAAR6 TAAR8 ORC3
FAM184B TRPM8 HINT3 TRMT11 IL20RA MIR3692 ECHDC1 WDR1 PLAGL1 RAB32 KATNBL1P6 LOC285484 SMIM8 PSD2 CENPW DNER ALOX15 PID1 HSP90AB2P AMER2 TBC1D14 AHI1 EPHA7 MYCT1 MTRF1L
FBXO5 VIP LINC01312 TCF21 VNN2 VNN3P LINC00955 ACOX3 ILKAP KLHL30 MIR4274 UTP6 COPRS ASCC3 MIR2467 HGFAC TAAR2 TAAR1 TAAR9 CFAP206 LRPAP1 EPM2A ARFGEF3 GJA1 ADRA2C
ANKRD6 PEX7 SERINC1 MIR4466 CPLX1 FBXO30 MIR3662 DCPH1 RMND1 ZBTB2 RNF217 CRMP1 WDR47 PHACTR2 TMEM244 ARHGAP18 VNN1 ADGRA3 TWIST2 MIR4269 MIR4441 DOK7 KCNIP4-IT1 HIVEP2 TMEM242
AKAP12 ZNF518B NOX3 OTOP1 TMEM128 ZBTB49 LYAR HSF2 TFB1M CLDN20 ZNF292 SMLR1 LINC01010 GPR78 NHSL1 ALDH8A1 ADGB SERAC1 RAB28 HMGA1P7 SLC2A12 TSG1 GTF2H5 ATG5 AFAP1-AS1
C6orf163 TUBB8 MAS1 IYD LINC01013 RGS17 ULBP3 RNPEPL1 RAET1K ULBP2 RAET1E ULBP1 RAET1G LRP11 UBE2F RAMP1 MSX1 MIR149 PP14571 MTRES1 TMEM175 DGKQ MGC16025 MICU3 CCN2
OR2A4 CTAGE9 ENPP1 LINC01587 LINC01098 LOC100507557 MIR4725 MIR193A MIR365B NUP43 TPD52L1 THEMIS GBA3 ARG1 CPZ SYNJ2-IT1 FAM86EP LOC100128176 MYB POPDC3 PCCB IFNGR1 SLIT2 LOC729603 LIN28B-AS1
RAET1L SNORA29 MRPL18 TCP1 PNLDC1 SNORA20 AIRN MED23 HAUS3 MXD4 MIR4800 KLHL32 LOC100129518 ACAT2 AGXT MAB21L4 CAPN10 DUSP28 CNKSR3 RAET1E-AS1 UBE2F-SCLY PPIL4 CYTL1 LOC150935 MIR4440
LINC00424 ENPP3 QRSL1 AFAP1 STK10 GRM1 NSG1 STX18 AIG1 LOC200772 TIAM2 SP140L MAP3K5 TBPL1 DYNLT1 POPDC1-AS1 CRYBG1 STXBP5 PRDM1 LPAL2 BRD7P3 SAMD3 PLN LIN28B SNX9
MIR3918 TNIP2 WTAP GPR35 KATNA1 ZC3H12D SUMO4 GPC1 GINM1 LOC100287632 LCORL MLPH PCMT1 VGLL2 NUS1 LDB2 SYTL3 CCDC170 AKAP7 PROM1 IGF2R BEND3 SYNJ2 TMEM181 HACE1
RTN4IP1 SLC22A3 BACH2 RFX6 SLC22A1 PSAPL1 CLNK ERC1 HS3ST5 OSTCP1 FAM193A SCAF8 SH3TC1 TAB2 ASF1A OR6B3 PRR21 OR6B2 COPS9 RSPH4A BASP1P1 TSPYL4 STK25 MTERF4 ANO7
SEC63 RFPL4B SHPRH EZR OPRM1 LINC00421 TUBE1 CCN6 FAM229B FAM162B KPNA5 GPRC6A ZUP1 SLC22A2 AMD1 L3MBTL3 GTF3C6 SEPTIN2 SLC60A2 RPF2
